TCF4
Homo sapiens, miEAA, TransmiR Transcription factors precursor

microRNAs (479):
hsa-mir-101-2, hsa-mir-10392, hsa-mir-10393, hsa-mir-10396a, hsa-mir-10397, hsa-mir-103a-2, hsa-mir-10400, hsa-mir-10523, hsa-mir-10525, hsa-mir-1180, hsa-mir-1184-1, hsa-mir-1184-2, hsa-mir-1184-3, hsa-mir-1200, hsa-mir-12114, hsa-mir-12117, hsa-mir-12127, hsa-mir-12130, hsa-mir-12133, hsa-mir-1225, hsa-mir-1226, hsa-mir-1227, hsa-mir-1234, hsa-mir-1236, hsa-mir-1237,
hsa-mir-1238, hsa-mir-1243, hsa-mir-1244-1, hsa-mir-1255a, hsa-mir-1255b-2, hsa-mir-125b-1, hsa-mir-1260a, hsa-mir-1260b, hsa-mir-1273h, hsa-mir-1277, hsa-mir-1278, hsa-mir-128-1, hsa-mir-1284, hsa-mir-1288, hsa-mir-1289-1, hsa-mir-1290, hsa-mir-1292, hsa-mir-1293, hsa-mir-1301, hsa-mir-1302-10, hsa-mir-1302-11, hsa-mir-1302-2, hsa-mir-1302-3, hsa-mir-1307, hsa-mir-135a-1,
hsa-mir-138-2, hsa-mir-140, hsa-mir-146a, hsa-mir-148a, hsa-mir-148b, hsa-mir-1538, hsa-mir-1539, hsa-mir-155, hsa-mir-1587, hsa-mir-15a, hsa-mir-15b, hsa-mir-16-1, hsa-mir-16-2, hsa-mir-181a-1, hsa-mir-181a-2, hsa-mir-181b-1, hsa-mir-181b-2, hsa-mir-1825, hsa-mir-1827, hsa-mir-1843, hsa-mir-1908, hsa-mir-191, hsa-mir-1910, hsa-mir-1913, hsa-mir-1914,
hsa-mir-196a-2, hsa-mir-1976, hsa-mir-199a-1, hsa-mir-21, hsa-mir-210, hsa-mir-219b, hsa-mir-223, hsa-mir-2276, hsa-mir-2278, hsa-mir-2355, hsa-mir-23a, hsa-mir-23b, hsa-mir-24-1, hsa-mir-24-2, hsa-mir-26a-1, hsa-mir-26a-2, hsa-mir-26b, hsa-mir-27a, hsa-mir-27b, hsa-mir-2861, hsa-mir-29b-2, hsa-mir-29c, hsa-mir-3074, hsa-mir-30c-1, hsa-mir-30e,
hsa-mir-3115, hsa-mir-3118-2, hsa-mir-3125, hsa-mir-3128, hsa-mir-3131, hsa-mir-3134, hsa-mir-3139, hsa-mir-3140, hsa-mir-3145, hsa-mir-3150a, hsa-mir-3150b, hsa-mir-3155a, hsa-mir-3155b, hsa-mir-3157, hsa-mir-3158-1, hsa-mir-3161, hsa-mir-3174, hsa-mir-3175, hsa-mir-3177, hsa-mir-3178, hsa-mir-3179-1, hsa-mir-3179-4, hsa-mir-3180-1, hsa-mir-3180-2, hsa-mir-3180-3,
hsa-mir-3180-4, hsa-mir-3180-5, hsa-mir-3183, hsa-mir-3188, hsa-mir-3190, hsa-mir-3191, hsa-mir-3193, hsa-mir-3194, hsa-mir-3198-1, hsa-mir-3198-2, hsa-mir-3201, hsa-mir-3202-1, hsa-mir-3202-2, hsa-mir-320a, hsa-mir-320e, hsa-mir-331, hsa-mir-339, hsa-mir-33a, hsa-mir-33b, hsa-mir-34a, hsa-mir-3609, hsa-mir-3621, hsa-mir-3622a, hsa-mir-3648-2, hsa-mir-3649,
hsa-mir-3652, hsa-mir-3654, hsa-mir-3655, hsa-mir-3657, hsa-mir-365b, hsa-mir-3662, hsa-mir-3675, hsa-mir-3678, hsa-mir-3680-1, hsa-mir-3680-2, hsa-mir-3681, hsa-mir-3685, hsa-mir-3690-1, hsa-mir-3690-2, hsa-mir-3691, hsa-mir-3692, hsa-mir-3714, hsa-mir-378e, hsa-mir-3908, hsa-mir-3909, hsa-mir-3910-2, hsa-mir-3916, hsa-mir-3922, hsa-mir-3925, hsa-mir-3934,
hsa-mir-3960, hsa-mir-425, hsa-mir-4254, hsa-mir-4256, hsa-mir-4257, hsa-mir-4260, hsa-mir-4285, hsa-mir-4287, hsa-mir-429, hsa-mir-4290, hsa-mir-4315-1, hsa-mir-4315-2, hsa-mir-4326, hsa-mir-4420, hsa-mir-4425, hsa-mir-4427, hsa-mir-4432, hsa-mir-4434, hsa-mir-4435-1, hsa-mir-4435-2, hsa-mir-4437, hsa-mir-4448, hsa-mir-4451, hsa-mir-4453, hsa-mir-4457,
hsa-mir-4470, hsa-mir-4480, hsa-mir-4482, hsa-mir-4488, hsa-mir-4496, hsa-mir-4500, hsa-mir-4505, hsa-mir-4506, hsa-mir-4507, hsa-mir-4512, hsa-mir-4513, hsa-mir-4516, hsa-mir-4517, hsa-mir-4518, hsa-mir-4519, hsa-mir-4521, hsa-mir-4523, hsa-mir-4525, hsa-mir-4526, hsa-mir-4530, hsa-mir-4531, hsa-mir-4533, hsa-mir-4536-1, hsa-mir-4536-2, hsa-mir-4537,
hsa-mir-4538, hsa-mir-4539, hsa-mir-4632, hsa-mir-4633, hsa-mir-4635, hsa-mir-4638, hsa-mir-4639, hsa-mir-4640, hsa-mir-4641, hsa-mir-4642, hsa-mir-4648, hsa-mir-4649, hsa-mir-4651, hsa-mir-4655, hsa-mir-4657, hsa-mir-4659a, hsa-mir-4660, hsa-mir-4664, hsa-mir-4669, hsa-mir-4671, hsa-mir-4672, hsa-mir-4673, hsa-mir-4674, hsa-mir-4688, hsa-mir-4691,
hsa-mir-4698, hsa-mir-4706, hsa-mir-4709, hsa-mir-4710, hsa-mir-4713, hsa-mir-4720, hsa-mir-4722, hsa-mir-4725, hsa-mir-4727, hsa-mir-4729, hsa-mir-4731, hsa-mir-4736, hsa-mir-4742, hsa-mir-4744, hsa-mir-4745, hsa-mir-4746, hsa-mir-4748, hsa-mir-4750, hsa-mir-4751, hsa-mir-4758, hsa-mir-4761, hsa-mir-4762, hsa-mir-4783, hsa-mir-4796, hsa-mir-4800,
hsa-mir-4803, hsa-mir-4804, hsa-mir-486-1, hsa-mir-486-2, hsa-mir-492, hsa-mir-4999, hsa-mir-5003, hsa-mir-5004, hsa-mir-5008, hsa-mir-5009, hsa-mir-5087, hsa-mir-5093, hsa-mir-5094, hsa-mir-511, hsa-mir-5189, hsa-mir-5190, hsa-mir-5191, hsa-mir-5194, hsa-mir-548ag-2, hsa-mir-548ap, hsa-mir-548ar, hsa-mir-548au, hsa-mir-548ax, hsa-mir-548c, hsa-mir-548d-1,
hsa-mir-548f-1, hsa-mir-548h-2, hsa-mir-548p, hsa-mir-548t, hsa-mir-550a-1, hsa-mir-554, hsa-mir-5571, hsa-mir-5579, hsa-mir-558, hsa-mir-5585, hsa-mir-568, hsa-mir-5681a, hsa-mir-5681b, hsa-mir-5682, hsa-mir-5690, hsa-mir-5691, hsa-mir-5692c-2, hsa-mir-5695, hsa-mir-5696, hsa-mir-5698, hsa-mir-5700, hsa-mir-5706, hsa-mir-575, hsa-mir-580, hsa-mir-581,
hsa-mir-586, hsa-mir-590, hsa-mir-591, hsa-mir-597, hsa-mir-606, hsa-mir-6070, hsa-mir-6075, hsa-mir-6079, hsa-mir-6080, hsa-mir-609, hsa-mir-612, hsa-mir-6125, hsa-mir-6127, hsa-mir-615, hsa-mir-6165, hsa-mir-624, hsa-mir-625, hsa-mir-628, hsa-mir-635, hsa-mir-636, hsa-mir-637, hsa-mir-638, hsa-mir-640, hsa-mir-646, hsa-mir-647,
hsa-mir-648, hsa-mir-650, hsa-mir-6501, hsa-mir-6505, hsa-mir-6511a-1, hsa-mir-6511b-1, hsa-mir-6513, hsa-mir-6514, hsa-mir-6515, hsa-mir-6516, hsa-mir-6529, hsa-mir-661, hsa-mir-671, hsa-mir-6715a, hsa-mir-6717, hsa-mir-6722, hsa-mir-6731, hsa-mir-6732, hsa-mir-6747, hsa-mir-6749, hsa-mir-6750, hsa-mir-6753, hsa-mir-6756, hsa-mir-6757, hsa-mir-6758,
hsa-mir-6759, hsa-mir-6760, hsa-mir-6762, hsa-mir-6766, hsa-mir-6769a, hsa-mir-6770-1, hsa-mir-6770-3, hsa-mir-6771, hsa-mir-6772, hsa-mir-6773, hsa-mir-6774, hsa-mir-6775, hsa-mir-6777, hsa-mir-6778, hsa-mir-6779, hsa-mir-6780a, hsa-mir-6780b, hsa-mir-6782, hsa-mir-6784, hsa-mir-6785, hsa-mir-6791, hsa-mir-6793, hsa-mir-6796, hsa-mir-6797, hsa-mir-6802,
hsa-mir-6803, hsa-mir-6804, hsa-mir-6808, hsa-mir-6809, hsa-mir-6813, hsa-mir-6820, hsa-mir-6823, hsa-mir-6825, hsa-mir-6826, hsa-mir-6829, hsa-mir-6837, hsa-mir-6838, hsa-mir-6840, hsa-mir-6846, hsa-mir-6847, hsa-mir-6849, hsa-mir-6854, hsa-mir-6855, hsa-mir-6856, hsa-mir-6859-1, hsa-mir-6859-3, hsa-mir-6860, hsa-mir-6861, hsa-mir-6862-1, hsa-mir-6862-2,
hsa-mir-6863, hsa-mir-6866, hsa-mir-6868, hsa-mir-6869, hsa-mir-6870, hsa-mir-6871, hsa-mir-6874, hsa-mir-6877, hsa-mir-6878, hsa-mir-6879, hsa-mir-6880, hsa-mir-6881, hsa-mir-6887, hsa-mir-6888, hsa-mir-6889, hsa-mir-7-3, hsa-mir-708, hsa-mir-7109, hsa-mir-7111, hsa-mir-7113, hsa-mir-7114, hsa-mir-7150, hsa-mir-7155, hsa-mir-7159, hsa-mir-7160,
hsa-mir-7162, hsa-mir-744, hsa-mir-760, hsa-mir-761, hsa-mir-762, hsa-mir-7844, hsa-mir-7846, hsa-mir-7847, hsa-mir-7848, hsa-mir-7850, hsa-mir-7973-2, hsa-mir-7976, hsa-mir-8053, hsa-mir-8055, hsa-mir-8066, hsa-mir-8075, hsa-mir-8082, hsa-mir-874, hsa-mir-877, hsa-mir-885, hsa-mir-9-3, hsa-mir-922, hsa-mir-939, hsa-mir-942, hsa-mir-943,
hsa-mir-95, hsa-mir-9898, hsa-mir-9900, hsa-mir-9986
